Organism: Mus musculus
Source: CellMarker 2.0
Tissue: Heart muscle
Condition: normal

Marker genes (1):
- Gpihbp1 (GPI-anchored HDL-binding protein 1): experiment (PMID 33296652)

Cell type: Epithelial cell, Heart muscle
Cell Ontology: CL:0000066
Papers: Cell-Type-Specific Gene Regulatory Networks Underlying Murine Neonatal Heart Regeneration at Single-Cell Resolution. Cell reports 2020 (PMID 33296652)
